Organism: Mus musculus
Source: miEAA, miRTarBase mature

microRNAs (2):
- mmu-miR-19b-3p
- mmu-miR-340-5p

microRNA set: Zfp800
